GO term: carnitine O-octanoyltransferase activity
Species: Xenopus tropicalis
Database: Gene Ontology annotations
Description: Catalysis of the reaction: (R)-carnitine + octanoyl-CoA = CoA + O-octanoyl-(R)-carnitine.
Identifier: GO:0008458
Parent terms: is a carnitine O-acyltransferase activity
Aspect: molecular function
Evidence codes: IBA biological aspect of ancestor; IEA electronic annotation

Genes annotated directly (3):
- cpt2 (carnitine palmitoyltransferase 2): enables, IEA
- crata (carnitine O-acetyltransferase a): enables, IEA
- crot (carnitine O-octanoyltransferase): enables, IEA; IBA
